Transcription factor: JRK (Jrk helix-turn-helix protein)
Species: Homo sapiens
Database: TransmiR v3, ChIP-seq

Level 1: binding at a predicted promoter (17):
hsa-mir-2467, hsa-mir-7973-1, hsa-mir-4726, hsa-mir-626, hsa-mir-4793, hsa-mir-6780b, hsa-mir-26a-1, hsa-mir-6818, hsa-mir-4734, hsa-mir-4281, hsa-mir-4485, hsa-mir-4503, hsa-mir-21, hsa-mir-4441, hsa-mir-7-3, hsa-mir-4440, hsa-mir-12136

Level 2: binding at a promoter supported by high-throughput data (12):
- hsa-mir-1288
- hsa-mir-2909
- hsa-mir-4459
- hsa-mir-4727
- hsa-mir-5001
- hsa-mir-548o-2
- hsa-mir-581
- hsa-mir-613
- hsa-mir-6837
- hsa-mir-6866
- hsa-mir-7111
- hsa-mir-762
